Organism: Xenopus tropicalis
Source: Alliance of Genome Resources disease annotations
Evidence codes: IEA electronic annotation

Associated genes (1):
- mybpc3 (myosin binding protein C3): implicated via orthology, IEA based on MYBPC3 (Hsa), Mybpc3 (Mmu)

Disease: hypertrophic cardiomyopathy 4
A familial hypertrophic cardiomyopathy that has material basis in heterozygous, homozygous, or compound heterozygous mutation in the gene encoding cardiac myosin-binding protein C (MYBPC3) on chromosome 11p11.
Identifier: DOID:0110310
Synonyms: CMH4; familial hypertrophic cardiomyopathy 4
Parent terms: is a familial hypertrophic cardiomyopathy
